NAD-cap decapping
Dictyostelium discoideum, Gene Ontology annotations

Cleavage of the 5'-NAD-cap of an RNA. The NAD-cap is present at the 5'-end of some RNAs in both bacetria and eukaryotes. While it promotes RNA stability in bacteria, it promotes RNA decay in eukaryotes.

Identifier: GO:0110155
Parent terms: is a RNA decapping
Aspect: biological process
Evidence codes: IBA biological aspect of ancestor

Genes annotated directly (1):
- DDB_G0269278 (hypothetical protein): involved in, IBA
